Familial Dementia
Homo sapiens, Enrichr library DisGeNET

Set type: genes associated with a disease
Resource: https://www.disgenet.org

Genes (16):
APP, C9orf72, CP, DNMT1, GRN, ITM2B, MAPT, PRNP, PROS2P, PSEN1, PSEN2, SERPINA1, SERPINI1, SLC6A3, SLC9A8, TREM2
